Organism: Homo sapiens
Source: ChEA3 tissue library, fibroblast
Content: genes co-expressed with the factor in samples of this tissue

Co-expressed genes (300):
AVPR2, RP11-342M1.6, MAGEB1, AC087499.5, FMO10P, AC090954.5, KLK15, LGALS9B, VN2R3P, DNAJB8, GOLGA8EP, PABPC1P8, OR2AP1, RP11-626K17.5, NPAP1P6, SLC22A12, C16orf78, USP17L27, USP17L28, USP17L29, USP17L30, SLC2A7, OR5T3, OR13A1, MARK2P13,
SCGN, MTND3P13, LIPT1P1, OPN1MW3, NIP7P1, SPO11, PNPT1P2, OR10G6, RP11-501H19.2, AC005255.6, CTAGE16P, HORMAD2, HDGFL1, AC018880.1, RP11-534P19.1, IFNA16, AC092638.1, RP11-88L20.1, ANKRD66, RP11-358N4.6, OR2T6, GARIN3, FATE1, OR5M3, OR5BB1P,
SLC20A1P3, MTND1P28, SLC34A1, KRT18P50, PPP1R2C, CTD-2501O3.2, CCR2, PRR35, FAM24A, LONRF2P2, MTND5P35, OR5AC4P, OR11H2, GRAMD4P2, TRPV5, RP11-399F4.1, DUX4L34, FTHL17, OR4F7P, PRAMEF22, RP11-104H15.12, RP11-16P20.2, GLUD1P9, SPATA31D3, TRIM60P15,
RP11-468N14.5, BNIP3P41, APCS, SAGE3P, OR4Q1P, RP11-768G3.1, AP000403.3, UGT2B29P, AC136352.1, OR14C36, NDUFS5P4, PIGPP4, C1QL1P1, RP11-282M24.1, HIRAP1, POM121L3P, CLUHP11, RP11-434H6.2, OR1I1, RP11-170L3.7, RP11-182E14.1, RP11-179G8.1, POTEA, RP11-380D15.2, MTND4P5,
OR51L1, PASD1, OR2G6, SPATA31D4, FAM166AP6, IRF5P1, OR7G2, LYZL2, ADAM2, UBTFL1, OR8A2P, SPATA31F2P, RP11-589N15.1, AC093063.2, RP11-126O22.9, LA16C-60G3.6, MED15P8, OR6C75, THEMIS3P, GPR42, ABCD1P2, ZNF646P1, FAM47A, OR1M1, IFNL3,
MTND4P27, RPL32P35, NCR2, RP11-334E6.4, AKAP4, CARTPT, RP11-50I19.1, LYPLA1P1, NPAP1P4, IL17A, PRAMEF34P, KRT125P, SPATA31A6, SLC10A2, RP11-402P6.2, RP4-591B8.3, RP3-431A14.4, MTND2P18, TRIM60P13, P2RY10BP, RP11-366M4.19, RPSAP68, RP11-746P2.6, LCN8, OR4K15,
ACTL9, SIGLEC12, TRAV3, GTF2F2P2, FABP3P2, OR6B3, EI24P3, FAM187B2P, GFRA4, RP11-815J4.5, PRAMEF15, HSD3BP2, OTP, RP11-548K12.5, PAWRP1, PPIAP17, AGR3, STRCP1, OR52N3P, NXF2B, RP11-59D5__B.3, TCP11X2, RNF152P1, AC018892.9, RP11-131O15.2,
OR6C3, RFPL3, ITIH6, RP11-692E14.1, FMR1NB, OR51I2, TLK1P1, VN2R1P, SPRR2B, FABP9, RP11-104C4.2, PPP1R26P3, CROCCP1, TMEM174, ZNF541, MGAM2, GAS2L1P1, RP11-10G15.4, RP11-339F13.2, CTD-2014B16.1, KRTAP10-7, RAB28P2, TMPRSS11GP, BRS3, RP11-314A15.3,
SPZ1, CRP, ELOA3DP, RP11-457I16.4, RP3-477O4.5, RARRES2P1, GUCY2F, KRTAP9-12P, CICP13, LILRA1, MAPK6P4, KYNUP2, RP11-480D4.4, POM121L1P, PDHA2, RP11-577N1.2, IL17REL, RP11-344N17.9, C11orf40, TSPO2, OR2AG1, CICP5, CTD-2649C14.1, FOXD4L6, BX842568.2,
KNCN, TRIM49B, RP11-41L14.1, PARVG, SUPT20HL2, DUX4L33, ENPP7P11, RP11-746P2.3, BPIFA4P, DUX4L18, RP11-64C12.7, SBF1P1, VWC2L, DUX4L28, HK3, RP11-433P17.1, ZSWIM5P3, SCML2P1, LPA, AC013444.1, UMOD, PABPN1L, KRT18P54, PRSS3P2, RPSAP34,
FCGR2C, RP11-486O13.5, TMEM82, OR5B19P, LACTBL1, MIOXP1, AFM, BPIFB6, CRISP1, ENTR1P1, RP11-496I2.5, CDH18, SNX18P5, ACY3, CST9, TLR12P, FAM90A12, RP11-30H9.1, RP11-216N14.5, ZNF804B, CATSPER4, EN2, RP11-88E18.1, CTD-2613O8.1, MS4A14,
APOA5, ZP3RP, TRIM53AP, GRK1, OR5BK1P, RP1-20N18.10, DEFB132, HLA-DOB, RRM2P2, CYP2C19, RP11-14I2.2, HMGCLL1, OR5D18, P2RY10, AC016727.3, USP17L24, USP17L25, USP17L26, PHKBP2, RP11-560G2.2, MTCYBP21, CTD-2060F24.1, DSPP, NLRP2B, ETV3L

Transcription factor: HOXB13 (homeobox B13)
